Organism: Homo sapiens
Source: ChEA3 tissue library, hematopoietic
Content: genes co-expressed with the factor in samples of this tissue

Co-expressed genes (300):
ARC, IRX5, RTP5, RP11-349G13.2, KRT8P28, C11orf96, CFAP184, TUBB4B, H2AX, FADS2, CENPVL3, IMPDH1P6, PABPN1, DHCR24, TRIM28, CTC-281F24.5, ARHGDIA, PRPF19, PLA2G3, HMGCS1, MARCKSL1, ZNF488, MAZ, APH1A, KCNF1,
LSS, TYMS, SF3A2, SLC6A13, ZNF219, TUBB, KLK6, HMGCR, MTND4P11, RAVER1, ZNF768, RP11-368J21.3, CHCHD2P5, EIF5A, RP11-386G11.11, OR10G2, RP11-498E11.2, RP11-28O3.1, UGT1A5, DHCR7, RP3-437C15.2, CTB-186H2.2, APOL5, FTHL18P, TRBV21OR9-2,
RP11-336A10.7, AC010731.4, USP9YP30, RP11-536C10.2, COX6CP5, TMEM97P1, KLK5, RALY, FTH1P27, STPG3, OR6C70, FIGNL2, IGHEP1, CALR, CTC-457E21.10, CTD-2535P7.1, IDH2, LMNB1, RPL23AP40, TOMM22P1, RP11-359H3.4, FASN, ABCG8, SIGLEC18P, ZBTB12,
OR4C1P, KLF16, SPINDOC, PTCHD3, CTD-2266L18.1, LRRC59, NRROS, MTCO2P25, RPSAP71, OR56B3P, RP11-481N16.1, BRD7P6, MAPK8IP1, RP1-66C13.4, INSIG1, KRT8P38, LL22NC03-102D1.16, ARHGAP36, TRAF7, PTBP1, U2AF2, SURF4, PPP6R1, RP3-419C19.2, HSPD1P3,
TMED2, LALBA, KAAG1, IFFO2, RP11-731C17.1, DCAF15, SPATA2L, C9orf57, FKBP4, IGHVII-43-1D, NXPH2, PCYT2, KARS1P2, CSRNP1, UBALD1, FBXL19, HLA-P, RP1-91J24.1, RP11-328J14.2, NELFB, RP11-160N1.11, LGALS13, PPP1R15A, HSPA8, KHSRP,
SEC61A1, LMNA, ERF, CFL1, RAB35, HNRNPUL1, KLHL25, TUBBP8, IL34, ILF3, GAL3ST2, SMARCD1, HNRNPM, MCM2, LONRF2P2, LMNB2, MVD, SREBF2, KPNA7, HNRNPA0, WDR5, TMEM109, GS1-259H13.7, GPR78, MAP7D1,
HTR1A, TELO2, NRARP, YPEL5P1, SSRP1, NUCLEOLIN, SRRT, CSNK1G2, ANAPC2, GANAB, PSMD3, ZNF598, TUBA1B, COX5BP2, MLC1, SENP3, PGAM1P4, TTC4P1, RP11-489C13.1, MTA2, YKT6, DYNLL2, ACAT2, MGAT2, CYB5AP5,
NXPE2, TTLL12, HNRNPUL2-BSCL2, RPL28, SBK2, FDFT1, MTA1, TMEM102, UBALD2, SF3A1, AL121657.4, CHTF8, EIF4G1, SCD, TRBV6-9, GNB1, RP1-8B22.2, NIPA2P1, RP4-583P15.15, OR56A5, RP11-30M20.1, CENPB, NIP7P2, GADD45B, ZNF777,
NOP9, LRFN4, ITIH6, RP11-846F4.11, KRT74, THUMPD1P1, SCAF1, SMARCB1, FBRS, PCNA, JUND, IL36A, TNRC18, C1QBP, UFSP1, GNA15, AKT1, TEKTL1, USP5, CYLC1, OTOA, OACYLP, C11orf97, WDR82, RAC1P1,
CT83, FADS1, CSN1S1, OR52E2, SLC34A3, OTOP1, OSTN, RP11-62L10.1, PHB1P11, SART1, CTD-2014N11.3, KRT18P45, REXO1, IL36G, CIC, SNRPB, ACTR3BP2, RP11-361A23.3, OR4G2P, SPDYE20P, YWHAG, MTND1P14, CHMP4B, UQCRC2P1, ATXN2L,
CCAR2, ZNF736P11Y, RP11-231C18.3, MRPL12, STK25P1, ENTR1P1, PCBP1, RAB5C, SERTAD1, DPP3P2, ZNF787, FZD9, PKN1, RPS5P7, CLUH, CHERP, RRAD, IFNA7, CD81, PLEKHM2, SLC25A15P5, FUS, SFTPA1, TBX10, OR1L6,
PRR12, HMGA1, PPAN-P2RY11, CH507-9B2.2, CYP2C18, EIF4A3, CAPN1, HNRNPL, VCP, CHPF2, CDK4, EIF4G2, SRSF1, RCC2, HNRNPAB, CEP131, SNAPC2, CTB-50L17.10, AC092578.1, AC098817.5, CHST13, RPL11, DDB1, NDOR1, RP11-360A9.3

Transcription factor: FOXJ1 (forkhead box J1)
